Disease: cerebellar ataxia, impaired intellectual development, and dysequilibrium syndrome 4
Species: Saccharomyces cerevisiae S288C
Database: Alliance of Genome Resources disease annotations
Description: A cerebellar ataxia, impaired intellectual development, and dysequilibrium syndrome that has material basis in homozygous or compound heterozygous mutation in the ATP8A2 gene on chromosome 13q12.13.
Identifier: DOID:0070559
Synonyms: ATP8A2-RELATED CONDITION; CAMRQ4; CAMRQ syndrome 4; cerebellar ataxia and mental retardation with or without quadrupedal locomotion 4; CEREBELLAR ATAXIA, INTELLECTUAL DISABILITY, AND DYSEQUILIBRIUM SYNDROME 4; cerebellar ataxia, mental retardation, and disequilibrium syndrome 4
Parent terms: is a cerebellar ataxia, impaired intellectual development, and dysequilibrium syndrome
Evidence codes: IEA electronic annotation

Associated genes (1):
- DRS2 (aminophospholipid-translocating P4-type ATPase DRS2): implicated via orthology, IEA based on ATP8A2 (Hsa)
